1-phosphatidylinositol-4,5-bisphosphate 3-kinase activity
Danio rerio, Gene Ontology annotations

Catalysis of the reaction: a 1-phosphatidyl-1D-myo-inositol 4,5-bisphosphate + ATP = a 1-phosphatidyl-1D-myo-inositol 3,4,5-trisphosphate + ADP + H+.

Identifier: GO:0046934
Synonyms: phosphatidylinositol-4,5-bisphosphate 3-kinase activity
Parent terms: is a phosphatidylinositol kinase activity
Aspect: molecular function
Evidence codes: IBA biological aspect of ancestor; IEA electronic annotation

Genes annotated directly (6):
- pik3c2a (phosphatidylinositol-4-phosphate 3-kinase, catalytic subunit type 2 alpha): enables, IEA
- pik3ca (phosphatidylinositol-4,5-bisphosphate 3-kinase, catalytic subunit alpha): enables, IEA; IBA
- pik3cg (phosphatidylinositol-4,5-bisphosphate 3-kinase, catalytic subunit gamma): enables, IEA; IBA
- si:rp71-17i16.5 (si:rp71-17i16.5): enables, IEA; IBA
- zgc:158659 (zgc:158659): enables, IEA
- pik3cb (phosphatidylinositol-4,5-bisphosphate 3-kinase, catalytic subunit beta): enables, IEA
